Compound: WAY-301122
Species: Homo sapiens
Database: Probes & Drugs

Targets (4):
- RORC (RAR related orphan receptor C): biochemical pActivity 5.32
- MEN1 (menin 1): biochemical pActivity 4.7
- FBXO3 (F-box protein 3): biochemical pActivity 4.8
- KMT2A (lysine methyltransferase 2A): biochemical pActivity 4.7
